Gene-disease associations from all sources, text mining included, DisGeNET
Organism: Homo sapiens
Each line gives the genes, then the name.

FGF3 -> Abnormality of the maxilla
TREX1, ATRIP -> Abnormality of the medulla oblongata
FAM111A -> Abnormality of the medullary cavity of the long bones
PEPD, PLG, TBX1, TP63, PORCN -> Abnormality of the middle ear
EYA1, NOTCH3, SIX1, TFAP2A, SIX5 -> Abnormality of the middle ear ossicles
GMNN -> Abnormality of the middle phalanx of the 5th finger
SMCHD1 -> Abnormality of the midface
VCP, DKK1 -> Abnormality of the musculature of the lower limbs
RPS6KA3 -> Abnormality of the nasal alae
BRAF, CTNNB1 -> Abnormality of the nasal bone
PEX14, KMT2C, GNPTAB -> Abnormality of the nasal bridge
GLMN -> Abnormality of the nasal cavity
HLA-DRB1, BTNL2 -> Abnormality of the nasal mucosa
COL2A1, IRF6, MSX1, NECTIN1, TP63 -> Abnormality of the nasal septum
RPS6KA3, FIG4, RTTN, VAC14 -> Abnormality of the occipital bone
DLL3, HES7, MESP2 -> Abnormality of the odontoid process
LBR, MMP2, MMP14, PPP2R1A, TGM6 -> Abnormality of the orbital region
MAP2K1, STAG2 -> Abnormality of the palpebral fissures
GNAS, PTEN -> Abnormality of the parathyroid gland
PTH -> Abnormality of the parathyroid physiology
USP9X -> Abnormality of the periodontium
FGFR2 -> Abnormality of the periosteum
NFKB2 -> Abnormality of the periungual region
FGFR2, PIGN, B9D1, RFT1 -> Abnormality of the posterior cranial fossa
SIN3A -> Abnormality of the proximal phalanx of the thumb
ATP7A, FLNA, SMAD4, RNU4ATAC -> Abnormality of the pubic bone
FOXC2, PORCN -> Abnormality of the pulmonary vasculature
BMPR1B, FLNB, TBX3, GDF5, GPC6 -> Abnormality of the radius
KCNMA1, KCNMA1-AS1 -> Abnormality of the renal collecting system
GNE -> Abnormality of the right hemidiaphragm
DMP1, ENPP1, TNFRSF1A, TWIST2 -> Abnormality of the sacroiliac joint
FLI1, KCTD1 -> Abnormality of the scalp
SHH, LMBR1 -> Abnormality of the scaphoid
GPX4, LBR, FIG4 -> Abnormality of the scapula
CDH11, NKX2-1, STUB1 -> Abnormality of the sella turcica
CDH11 -> Abnormality of the shape of the midface
DYRK1A, TBC1D24, FGFR2, CYP2B6 -> Abnormality of the skull
TBX15, SIX2 -> Abnormality of the skull base
CXCR4, FRAS1 -> Abnormality of the small intestine
PTPN11 -> Abnormality of the somatic nervous system
